ganglion mother cell fate determination (GO:0007402)
Mus musculus, miEAA, GO Annotations indirect mature

microRNAs (7):
- mmu-miR-1195
- mmu-miR-3082-5p
- mmu-miR-3089-5p
- mmu-miR-539-5p
- mmu-miR-665-3p
- mmu-miR-759
- mmu-miR-804
